Rad51B-Rad51C-Rad51D-XRCC2 complex
Arabidopsis thaliana, Gene Ontology annotations

A DNA recombinase mediator complex that contains the Rad51 paralogs RAD51B, RAD51C, RAD51D, and XRCC2, or orthologs thereof.

Identifier: GO:0033063
Synonyms: BCDX2 complex
Parent terms: is a DNA recombinase mediator complex; is a nuclear protein-containing complex
Aspect: cellular component
Evidence codes: IBA biological aspect of ancestor; IEA electronic annotation

Genes annotated directly (4):
- RAD51B (DNA repair (Rad51) family protein): part of, IEA
- RAD51C (RAS associated with diabetes protein 51C): part of, IBA
- RAD51D (DNA repair RAD51-like protein): part of, IBA
- XRCC2 (homolog of X-ray repair cross complementing 2 (XRCC2)): part of, IEA
